Gene list: S462
Species: Homo sapiens
Database: Enrichr library DepMap CRISPR GeneDependency CellLines 2023
Set type: genes whose CRISPR knockout reduces the fitness of a cancer cell line
Resource: https://depmap.org/

Genes (428):
PRUNE1, DDN, MED25, KLHL11, LRRC37A2, HCFC1R1, SLC25A28, PTTG1, NDUFA6, UNC50, SCYL1, PSMD9, SOS1, RHBDF1, CCNT1, NDUFA8, NFATC2IP, ENO1, NDUFS2, H2AC25, MTRF1L, HOXC4, UBFD1, FASTKD4, GOLGA8N,
COG2, PARS2, NDUFB4, CENPX, MARCHF6, SLC25A38, VPS39, SZT2, KMT2A, PI4KB, MYBL2, SLC13A2, GJA3, FAM229A, SINHCAF, MRPL23, TSC22D2, GLI1, WDR48, METTL1, GDF1, LMNA, CCDC9, TMSB10, OLFML3,
STRIP1, DERL1, SFTPB, MRPL17, NSMCE1, RCC1L, NCOA6, PYURF, IER3IP1, COA7, TWNK, TEKT4, RPUSD3, COQ2, MRPL12, UBE2V1, LENG8, ANKRD11, BAP1, SCAF1, UBE2S, OGA, RELA, ENPP7, YPEL1,
METTL15, KXD1, BRD2, MRPL9, NOA1, CDK6, SLC38A2, CYP2A13, BRAT1, POLG, C3orf62, GET4, PDCD6IP, ZFAND5, PRDM10, PTK2, GMNN, EPC2, C17orf58, PTAR1, OVGP1, COG6, MRM2, NFE2L3, SRRM2,
KRT4, KLF1, NFRKB, MRPL19, PDS5A, MRPL15, MRPS26, ARID2, STX4, PABIR1, CARM1, MATN1, DDX19A, POLR2M, KIF2C, HEATR3, ATP13A1, IRF2BP1, DHX30, NME2, VOPP1, EIF4E2, PIH1D1, STEEP1, DPY30,
HAPLN2, ATP5ME, PHIP, BCS1L, MRM1, SMARCD1, KPNA2, COX4I1, COX5B, RMND5A, TRAF2, PPIH, MRPL28, ANKRD17, UBE2K, TIMM8A, GET1, ZNF511, MAP3K11, RPRD1B, CDS2, GPATCH1, CPAMD8, PHF12, EGR4,
COG7, MYLK2, KCTD10, MARCHF9, LRRC57, MAPRE1, PXN, RPRD2, SEZ6, MTRFR, NOTO, CRAMP1, RNF40, STXBP3, COX6B1, NDE1, CIT, MEMO1, COXFA4, FAF2, PNKP, SPAG5, DIAPH3, USE1, MIB1,
RABIF, UCHL5, MYO15A, TBC1D28, SETD5, DPPA5, H2BC18, DCAF5, GON4L, UBE2Z, DDA1, ZNF593, SCNM1, GOLGA6B, BCL2L2, ZMYM3, NISCH, NUP42, MRPS25, MEX3A, COMMD5, HK2, SLC16A1, RNH1, ERBB2,
SHOC2, PDCL, KIFBP, TCERG1, NR2C2AP, VTI1B, CDCA3, SLC35B2, EHMT2, PCM1, ACTR5, FERMT2, ISYNA1, CASC3, CZIB, HID1, MRPL48, ITGB1, ANP32E, GLRX5, MECR, SNX22, PIGH, INHBE, CAPN1,
LRP8, AGAP2, RBM10, C2orf68, PTDSS1, RANBP1, KRTAP4-3, SOCS3, FAAP100, MRPL3, INPP5K, PIGS, GPI, MNT, CYB561, DPCD, FOXK1, DNAJA1, SEPSECS, BIRC2, PC, CEP55, C12orf56, WSB2, MEN1,
PAQR6, TIPRL, RAF1, MANF, EARS2, DDX28, FAR2, AHCYL1, ZNF143, SSBP4, PRKRIP1, AARS2, ITGAV, CCP110, GATAD2A, CYB561D1, MARCHF5, BRCA2, ZC3H13, PGBDF, CDC25A, EEFSEC, TUBG2, TYRO3, PCNT,
NASP, MTMR4, MLX, SIGLEC11, FKBP1A, ZFC3H1, MRPL47, CIART, OST4, POC1A, MYO1H, LDB1, MIPEP, MRM3, SCAF11, SMIM7, DHRS13, EDC4, VPS52, PITRM1, UFM1, MRPL16, PDCD5, SUGP2, KRTCAP2,
OS9, C19orf44, ICE2, ZNHIT1, VPS45, SCG5, CHTF8, RARS2, RIT1, HSD17B12, SLC30A9, RSPH9, ZRANB2, RB1CC1, TXNRD1, AP1G2, ARHGEF7, SYNPO2L, LIMD2, BCDIN3D, DPH2, RHOF, MXRA7, TGFBRAP1, STARD7,
CD2BP2, WDR76, HSP90AB1, DPH1, UBE2O, ABHD15, LMTK1, CC2D1B, PDZK1IP1, METTL17, FAAP20, RRAGA, SLC4A1AP, GSTM4, KLF16, NUP58, SNAI2, ZNF217, TEPSIN, JUND, PPA2, ADAMTSL4, SUZ12, DET1, RBSN,
ATP23, XYLT2, CDC42SE1, THOC6, YIPF3, HNRNPA2B1, SRD5A3, KEAP1, LMBR1L, DMRTB1, DNLZ, MPP3, HSD17B10, PLEKHM1, TBC1D30, KDM8, TRMT10C, KIFC1, RCOR2, CACNB3, JMJD6, VPS54, MRPS31, RHOA, CCDC137,
ARF6, CARS2, WDR73, NFKBIE, CHD7, SLC33A1, CAPG, MPV17L2, PBX2, ARMC6, RNF168, TMEM11, TLE3, MYG1, CCND2, RDH5, MACROH2A1, HECTD1, MRPS18B, XRCC2, FAM50A, PPIB, RPUSD4, BLTP2, MRPL14,
TLCD1, CTXN1, ZNF658, LIPT2, NDUFA13, MRPL58, RSAD1, GCN1, CNIH4, DIPK1A, ZNRD2, CEP131, MAP1LC3B, EPOP, EDN2, UBE2F, IGFLR1, PTCD1, TAF5L, CITED4, NDUFAF3, LIG1, KIAA1143, POLR1G, LST1,
SSH2, HUS1, ELMOD3
